Organism: Homo sapiens
Source: Enrichr library Jensen TISSUES (part 2 of 3)
Set type: genes or proteins expressed in a tissue or cell type
Resource: http://tissues.jensenlab.org/

Genes, continued:
LRRC8A, SLC4A1, PPP1R21, PRSS3, RAB3D, PRPSAP1, ZNF846, TKFC, MKNK1, TNXB, ECM2, ZNF619, AKT1, SCAMP4, MTA2, AFDN, ATP2B3, RNF135, S100A16, PHF6, RPL3L, MON1B, DNAJA2, POLR2G, EIF4G1,
ARL2, MYH13, SLC25A11, RTCA, LOC100134091, BPGM, IGFBP1, SEC11A, NAB1, POF1B, CSPG5, ERMP1, GOLGA8A, TSC22D4, EMC1, PPEF2, CD109, AP1M2, FHL2, HERC4, HNRNPA2B1, KRTCAP3, MRC1, RECK, CLTA,
UCK2, CFAP20, UPF2, NDUFS7, CAVIN4, TFIP11, MRPS5, SKIC3, SELENOS, PYGB, MELTF, TIMM8A, FKBP7, TIA1, SH3BGRL3, SSR1, TOR1A, ABCC1, CA3, ISYNA1, PTBP2, KCNK10, SNRPB, PHF14, COX5A,
LTF, SOS2, ITGB2, ZNF431, EMP3, SNX9, KRT26, MRRF, ERAP1, SELENOM, CFI, ALDH2, EMD, CNNM4, SULT1A2, MTIF3, SCAMP3, SDHD, CD1E, GLB1, ENO2, STRN3, TCERG1L, CNN3, ZNF766,
H1-5, A6NFM0, FAM171A1, MAN2B1, LIG1, RUFY2, RPS17, RAPH1, FKBP2, TRNAU1AP, CANX, PDPK1, RAD18, ITGAX, BLVRA, YBX2, ENPEP, ADRA2B, TMC2, CSTB, FCHO2, HSPA12A, MAZ, ZDHHC5, TSPAN14,
UCHL5, EFR3A, TMEM63A, CDA, CPSF4, ATP5PF, CYRIB, PIEZO1, YTHDF1, CRELD1, ALPK1, FRK, DDX4, DNAH5, NT5E, COASY, ZNF235, TNS2, FNIP1, UBA6, ACOX3, CISD3, HNRNPF, SYNJ2BP, TBCEL,
ATP7A, TLK1, CDK14, EMILIN3, AP4E1, GASK1B, ADSL, HSD17B2, ECHDC1, ZNF721, MAPT, DDI1, ROS1, METAP1, AKAP14, DPM3, CAB39, POLR2L, SLC1A5, IMPACT, EXOSC4, FAH, NQO2, CKMT2, ERG28,
HLA-DQB2, MTHFD1, MRPL35, CNN1, YWHAH, SUMF1, F10, SI, HDAC6, ENPP7, MYH11, ARL1, ESRP1, MYO9A, STK38L, CASC3, POMGNT2, POLRMT, MRPL52, UQCRQ, MICU2, DDX54, TBC1D14, UNC119B, SLK,
CLCA1, MAP3K21, GPRASP1, ANXA3, PSMB8, RAB25, HRG, PPP6R1, MRPL22, SMPDL3A, STX18, MFF, ACTR1B, SCRN1, MARCKSL1, PARP1, MAPK1IP1L, PKLR, DDTL, TMEM43, TXLNB, PRKG2, MUC17, FOCAD, HLA-DPB1,
DYNC1LI2, MYDGF, ACIN1, SCN7A, CFAP45, MCM10, CMC4, FAU, TXLNG, INTS8, NEDD4L, SUGCT, ZNF567, AGPAT3, LOC100996643, RBMS1, FXN, ZNF181, MRPL40, KAT6A, ABCC8, CCS, CNOT7, CHERP, RGS14,
PALLD, UBE2E2, RAB9A, MMP14, SLMAP, RCN3, SENP8, FBXO28, TIAL1, MFN1, ACAD9, MSRA, C2, SPARC, KRT3, NAXE, MYH6, EEF2, IRF7, BAIAP3, TTC12, CBX5, FIGNL1, AP2S1, MRPS27,
MRPS18B, ZNF681, DDX25, YARS1, PMPCA, UNC13D, MCM2, IGSF10, SRRT, POLK, H1-0, GLI2, HES7, CRMP1, RANGRF, PHACTR2, H2BC5, TNS3, PERP, RASA3, CFB, MRPS15, ESRP2, KIF11, STOM,
EMC3, SAP30L, KDM3B, NUP37, SUMO2, ATP5MC1, SFXN2, XPO6, SLC2A14, TFG, BAK1, TOX4, OCRL, NCAPD2, DNAJB1, CCAR2, ANKRD31, CYP2C19, PANX2, GOT1, LCK, GNAS, SCARB2, MAPKAPK3, RPS23,
ARG1, WDR17, RBM4B, BRD1, PMVK, TARS2, GPX8, CCT7, LDLR, ACAT2, MEST, ASB16, SMG1, CACNA1E, ABHD16A, PSMA4, ZNF782, NARS2, SIRT5, EFCAB13, MRPS14, ZBTB7C, STXBP5, KIAA1191, RAN,
ACHE, RHOBTB1, IGFBP2, ANK1, MAPK10, KLHL27, CENPC, SYN1, SPNS1, MEP1B, GNB4, CTSA, UBE2K, MNMIP1, STXBP1, CCDC47, PLRG1, C1QTNF3, ANKRD18A, MRPS16, NEDD8, GPATCH1, ZNF483, EMID1, TTLL13,
HOXC10, DHX16, TMEM254, TTN, DOCK8, FYTTD1, SLC4A1AP, CD36, AGTRAP, TERF1, PYGM, GAB1, SLC7A7, GPD1, NECAP2, CASP3, AK9, TMBIM6, ERBB2, ZNG1F, STUB1, ACP1, GAL3ST4, EIF6, EPN1,
TUBB4B, UBB, PABPC1L2A, GBE1, ACSBG1, CTSZ, ZNF92, AP3D1, PAX3, ERAP2, ZNF394, EPHB3, ISG15, KDM1A, VIL1, CTSV, NIPSNAP2, SSR3, MAGI1, BNIP1, SUDS3, RAB1B, LYPLAL1, ZFYVE27, PNMA2,
TANC1, LIN7B, POLB, AP1B1, TSPYL4, ACP6, ATL2, ISOC2, MAP3K4, HOXA3, NUP107, BRIX1, FAM50A, CHMP1A, SNX8, SETD3, SYF2, CA8, NSD1, LPGAT1, ENAH, SRP68, PDE4B, PTGES2, MOGAT2,
EIF4A3, PCDH18, GOLGA7B, FAM184B, RSBN1, NDUFA7, H3BQZ7, NR3C1, ANKK1, TOP1, RBM15, PABPN1L, NSDHL, BCAS1, CAV1, NAA30, CRIP2, RPS6KA3, SAP18, RPS26, EIF3D, ZNF813, PAWR, HBS1L, CAMSAP3,
PELO, MAP1LC3A, ZNF362, KANK3, DPYSL4, ENG, H2AC11, SAFB2, BLK, BPIFA3, LEMD2, SNCB, MMGT1, BLOC1S5, ATP11A, ORM2, CPSF2, ABCC3, HSPG2, CSTF2T, FARP2, SLC17A5, CALM1, SIRT6, CDK11A,
SNX29, MAT2A, TMEM41B, RAD23B, LMNA, THY1, HSD17B10, POLR1B, SMAD1, CDC42, NPTX1, ADRM1, SLC1A7, SCGN, NONO, MPC1, SNRPD2, USP5, UBA52, CNTN1, RRS1, CREBBP, ZNF561, CCT8, ABHD12B,
CLIC2, MFRP, MKLN1, GGA3, CCAR1, STAT2, TRMT112, AKAP17A, HBZ, OPA1, NDUFA5, LZTFL1, PJA2, GIP, USP19, SPINT1, ZNF555, TNFAIP2, CPNE3, ECI1, WDR13, INTS2, YTHDF2, TRIM65, ERO1A,
YEATS4, CCDC144A, MAP3K7, PRG2, RET, HOXA6, P4HA1, EFL1, PDK3, AGK, RNF113A, ME3, SSB, MAPKBP1, CD163L1, TBC1D5, SH3GLB1, EMC4, CPXM2, HDAC1, NOL9, MTHFD1L, PPA1, CASKIN2, RBFOX3,
MCM3, ITPA, TNFAIP3, ERO1B, PP2D1, NCKIPSD, BPIFB1, CACNA2D1, CPED1, NAALADL1, MRPL16, TOR3A, SLC12A9, USP39, APBB1IP, PREX2, ATG9A, HKDC1, TPR, LRRC1, ACTA1, GRK2, SAG, LHPP, B4GALT1,
C4B, ARF6, SLC25A25, KLK1, CARHSP1, MBOAT7, TLR9, B4GALT5, CDH3, KCTD8, PNO1, TPT1, PPIA, SLC25A13, HVCN1, COL21A1, MYPN, PLXNA4, FILIP1, FMN2, EXOC2, ABHD15, HSD17B8, EIF4B, VMA21,
LONP1, CCDC13, CGB5, SPATA17, DMRTA1, GLRX3, DCLK1, IDI2, RANBP3, NAA25, GK2, ACYP2, USP9Y, TRIM66, DYRK1A, STX5, NUP153, RUSC2, TRIM32, ELANE, GOSR1, GSX1, TEAD4, PIK3C2A, SDR39U1,
ZNF768, MCOLN1, HAT1, EEFSEC, TRIM3, ST7, AKR1C8, GRWD1, CUL4B, HOXD10, ZNF700, TIPE3, NUMBL, S100B, TMCO1, BAIAP2L1, DUSP16, COX19, AKAP9, CRISP2, SIRT2, TAGLN2, DPYSL2, IRF6, DPM1,
TKT, E7EQL1, RAP1GDS1, VRK1, OGT, SLC16A1, PHYKPL, GNAT1, DISP3, LIMD1, SLC20A1, PZP, PSMA8, CRYBG1, OCIAD1, CORO1A, EPHA5, NAP1L1, LDHB, CAMK2A, JMJD6, CAND2, TUBA8, RALGAPB, QKI,
SLC30A7, SEC24B, ITSN1, PPAN-P2RY11, PDLIM3, MAIP1, TNRC6C, GSDME, HEATR4, CEBPB, SYNGR1, RTF2, ASPM, TPD52, KRT32, IGHV3OR16-10, RPL18A, TCOF1, ZNF560, NUMA1, AMER1, RANBP2, MED24, MDK, SF3A3,
FTCD, TFF2, OTULINL, RPL12, TMEM9, FETUB, ATG7, ZNF695, ZNF326, HS3ST6, CPOX, CCDC88B, IDH3B, INTS13, RALB, FH, GAA, KRT15, MYL12A, DAP, PCOLCE, CRELD2, PTMS, NLRX1, KHDC4,
TNIP1, PFKFB2, EFHB, HUNK, RCC1, TXN2, EIF3A, SARNP, STAG1, EEF1B2, CDC42BPG, GTF3C1, DMD, SORL1, GAS7, DDX55, EIF4EBP1, SSNA1, U2AF1L4, EIF3H, SEC61A2, PLXNB1, KIF13A, RASIP1, NLRP13,
CEP78, RBM23, MTX2, WASHC5, ZFP30, GPX1, SLC12A7, ZNF516, GNA12, MTHFS, PALB2, FAR1, CRTAP, KRT85, ZNF599, EIF1AX, HSPA2, NOP16, C1orf198, SDC4, CSPG4, CDC26, DOCK7, TPP2, NDE1,
THOC5, SBF1, AGPAT1, EVI5L, ATE1, ACY1, RIOK1, CDC42BPB, OAT, C19orf12, HDAC9, SPG21, NAALADL2, GPHRB, B3GNT6, COPG2, EML4, ERLIN1, CMTR1, RFC5, SDHB, LARS1, ZGRF1, ANP32B, EPN2,
ALG10, INA, LYVE1, RPA2, DPP9, CDX4, CPT2, ADPGK, MME, CLCN3, CORO2A, ABHD10, CFHR1, CDH5, RPAP3, MTFR1L, EIF3G, TNIP2, CFL2, CADM4, IFFO2, TAF15, ZC3H15, CD99, TRIM47,
RECQL5, CD55, RTL8A, ELAVL3, MRPL11, SLC30A5, SNRPA, ABCA13, NHLRC2, MYO7B, TRAM1, PDE3B, RRP9, RBBP7, CD40, PHPT1, LENG9, DLG5, COG4, ZNF320, KRR1, CREB1, MRPS33, RAD21, BOK,
EIF2B5, ITGA1, UBXN6, FLRT3, NCDN, PPP3R1, ADGRD2, HPCA, EIF5, PBX1, XPOT, PLPP1, BTK, POLD2, ACTN1, SIRPB1, RAB33B, FGB, STAM2, SEC24A, NT5DC2, PMM1, DEFA3, POLR2J, LRPPRC,
CDK5RAP3, H3C15, LRRC14B, MEIS1, CLTC, MED11, C1orf174, FILIP1L, HMGCS1, ATG3, CORO7-PAM16, FOLH1, LRRC17, MGRN1, RPA3, FKBP15, UHRF2, PHF3, VAMP1, CORO6, EXOC3L4, PLEK, GH2, SLC7A8, PRMT5,
RAB9B, AP3B1, SUPT5H, TECPR1, TBL1Y, PHF10, KRT81, MAP1S, AMPD1, DCX, ARIH2, RAB33A, HSPH1, HERC3, AUP1, RNASEK-C17orf49, TSG101, MFAP2, NIBAN3, MPHOSPH8, POLR2K, FANCM, RAB22A, CEP170, PRKAG1,
CSPP1, CAMSAP1, UBE2NL, ATF7, SAR1A, PLOD3, PLEKHO1, FBLN5, IMPDH1, THOC3, MT1M, TOMM40, AKR1D1, TPRG1L, JMJD7, KIF13B, CD82, ARAP1, GLUD1, NMI, ZNF268, RAB15, NMNAT1, KIFBP, DHX15,
ARMH3, MRPL15, NAA35, KANSL1, SARDH, H2BC6, DNAJC9, NMT1, LAMA3, NF2, RPS21, NDUFB4, TMPO, BAZ1A, NUP88, AMACR, DERL1, ITM2B, PGAM1, ANKRD18B, RTN4RL2, CELA3A, SLCO4C1, CDK12, ACOT8,
MAT1A, RPL22L1, DDX27, PUS7, LMAN1, GRK5, ATRX, CNOT12, BCKDHA, CACNA1C, CLYBL, SF3B2, RNPEP, THG1L, AHSA1, KRT37, TMED1, RPL37, RAB31, LOC101060101, AHCYL1, CARD10, CBX1, LEMD3, HBA1,
SURF4, TESC, GAR1, NFKB2, KPNB1, PWP1, XRCC1, YME1L1, ZNF527, VGF, ACOT2, DTNBP1, CDC42EP5, PSMG2, RASA4B, CNOT1, NAXD, APOL1, SLC29A1, FAAH2, CCT3, ZNF615, CAPG, TMEM126A, TSPAN9,
G6PD, CTBS, CTCF, WNK1, RPA1, CELF3, ICE1, SELENOW, ABCC6, PGAM2, CRYZ, CRABP2, HEXA, EXOSC9, DHX32, PUF60, GLO1, PCBD2, MRPL20, HINT2, DSC1, FYN, MEAF6, DNAH8, VAV3,
MARVELD3, USP12, TMEM109, MATR3, REEP3, YIF1B, RAE1, ZNF420, XDH, MADCAM1, MGA, GATM, RAD51B, PARD3B, GOLPH3, CREG1, SLC44A4, PRTN3, AP1S2, SDF4, SNCG, ZFR2, PDHB, SFXN1, MCF2L,
SH3BGRL2, PIGR, HMCN1, CLPS, SRPX, SLC25A20, KEL, REXO2, SPTY2D1, PPP6C, DDX41, ARPC3, POLR2E, CPSF3, PLPBP, ZNF627, XCR1, SLC39A14, H3-4, GLA, CTBP2, GSN, NDC80, SYNC, BID,
STX7, MAGEF1, TMEM11, RDH12, C10orf67, AP1G1, XPO5, APOBEC3D, CSF1R, PKN2, FERMT2, GLG1, LRIT3, PDIA6, IVD, PAPOLA, FZD7, NR6A1, USP10, NPC1L1, FUS, ARAF, GNL2, LNPEP, CHST7,
FOXK1, TOP2A, CTSG, NELFCD, HEPHL1, ANKS4B, APOE, SCYL2, LAMTOR4, DPYS, HACL2, TSSK3, PABPC4, CHD7, BAG3, NKX2-6, COL6A2, DLGAP4, EBNA1BP2, OTUD7A, PHKB, REPS1, KCTD7, TSPAN7, CDK9,
FAM21D, CFDP1, SCOC, RUSF1, ZNF709, HOXA11, ISLR, IRF2BP1, OSBPL9, UBE4A, PARPBP, HNRNPA1, CDHR2, PSMC6, CD68, CYP51A1, NRF1, DRP2, CTTNBP2NL, FZD2, ITPRIP, NIT1, RBBP5, FGFR4, MYH2,
NR2F1, MACROH2A2, EIF3M, GALNT7, ANKRD28, AP3S1, SGTA, SMS, CTDSPL, IMP3, NES, SET, FLT4, MNDA, HSD17B14, ARSF, MTM1, NDEL1, CADM3, MAGED1, CTDNEP1, ITGB1, RTN1, B3GLCT, SMARCC2,
GSR, CD58, CNOT6L, SUGP2, SLC9A1, FHOD3, C6, FAF1, PRG4, TRIM24, H3C13, HSPA4L, PAFAH1B2, PDCD6, TRIM40, RASGRP2, BAG6, TCF4, MAPKAPK5, PFDN5, THOC7, CSTF1, PCDH15, WDR3, QNG1,
GSTM2, PPAT, TTYH3, VPS25, DNTTIP1, STAG2, PURG, UNC119, ELOVL1, CPM, VPS4B, OGA, UBQLN1, COPB2, ERBIN, SLC22A14, SBSPON, TPD52L2, TOMM7, COQ8A, RRM2B, C9, PDE6D, EHMT1, ASH2L,
CCDC9, SIN3A, TMUB1, HARS1, NEDD4, ZNF724, GK, SLC16A8, ARID4A, DOCK11, NCBP2, PTGR3, IRAK4, STK4, REV3L, PPIL3, NEU1, CIT, BLOC1S3, CD209, SNX3, CHSY1, SLC3A2, DNAJC8, NOL4,
CRYAB, SRPRB, PAM16, PLGLB2, EIF4E1B, ELP5, USF2, MOB3B, PFN2, PLCG2, CAMK1D, DOP1B, SMYD3, SHTN1, EML1, OSGIN2, CD276, TSPAN15, ATL3, EXOC8, CTDP1, PHF23, CDKN1B, MT-ND2, TMEM141,
ZSWIM2, PGGT1B, CYC1, KRT20, PPIC, PCYOX1L, DUS4L, DOCK6, INTS6, UMPS, GATAD2B, MST1R, USP47, MTCH2, RNF181, ZNF610, MIPOL1, RFC2, LIMS2, HTATIP2, HMGCLL1, KCTD18, CD2AP, NTMT1, ATP6V0A2,
CDC50B, DEF6, BANF1, FMO5, CDX1, GOLGA5, MICAL1, FKBP9, MALRD1, USP7, GRTP1, TST, PPP1R7, NNT, UAP1, ACE, GNG5, AP3M2, YAP1, SNX6, FAM120A, PPHLN1, ELOVL7, LRG1, PCSK1N,
ANAPC5, FUNDC2, SPEN, SNRPA1, DECR1, ZNF48, EIF2S2, NMT2, MAPK8, LGALS9B, SAR1B, EHD3, CARD16, SEC11C, PDHA1, AGR2, ECH1, SEC23A, HOXC4, CTNND1, MT1G, RETN, PWP2, ATP6V1D, ACTR2,
NDUFA11, CLDN7, HAGH, MYL6, TIMM21, UGT2A3, CRYZL1, AKR7A3, RBM3, FABP3, EXOC6, ATG12, NDUFB1, HOOK1, UBE2D1, FBP1, CACUL1, PDX1, HYDIN, ZNF383, KRT84, RGS7, DHRS4L2, CCDC186, LENG1,
DMBT1, CTRB2, GRN, LYSMD2, SLC2A3, SULT1C2, CTSD, PPP1CC, FGD4, ASAH2, DNAAF10, RO60, PNPT1, H4C14, SH3GLB2, SLC19A3, TNFAIP8, DCUN1D5, CTNNA3, EEF1E1, PCP4, MEF2D, MAPK13, WDR45B, UBR3,
C1QC, HSD3B2, SERPINC1, IPO11, FAM234A, SOX4, PRKACA, ATP6V1G2, GSTT1, PSMD10, NUP58, CNN2, UBE2H, GSE1, AMN, G3BP2, FRY, RNF20, SMAD3, PRKCE, AKAP10, RUVBL2, PCBP3, KATNA1, TMED4,
GDF15, ORMDL1, RAB18, PGLYRP2, FMO2, RAMAC, NDUFAF7, TMEM94, CLN6, ABAT, TMEM209, RBM20, PDLIM2, DZIP3, GOLGA4, DAXX, SECTM1, SRI, TGFB1I1, TMTC4, A2M, FN3K, HOXB3, SLC27A4, SIRAL1,
RPS6KA5, LAMA5, FRAS1, SRCAP, FBN1, TXNDC12, RAB39A, ZNF571, NLGN1, TMEM263, SEBOX, SRSF7, APOM, MYCBP2, DDX10, ADGRA2, CELF1, LTBP2, S100A9, MNX1, EPRS1, COL16A1, GTF3C3, THBS2, SLC27A3,
NDUFA3, RPIA, UGT2B10, CPNE5, CALML4, IPO9, EXOC4, RPL14, DAZAP1, CPNE7, KIF3B, PRPH, RANBP3L, GSPT1, PRRT2, ROMO1, ANKRD17, DTWD1, GPRC5C, NDUFAF4, CLCNKA, XRN1, GLT8D1, TBCE, CLINT1,
CSRP2, PAXBP1, PARD3, CYB5A, NDUFC2, KDR, UPK3BL2, RRP1B, DPCD, CBY2, MYO7A, AHNAK2, CRK, GBP2, STX8, FDX1, ZNF468, AMPD3, UBA3, MYO1C, IK, H2AC14, SYNPO2, ADAM10, EMC2,
BCL9L, DDX6, VAMP7, CDK17, TRMT2B, P4HB, PTGS1, CYBA, BRCC3, STK26, FAM20A, RCN2, CD248, SGCB, EPHB4, PDE4D, H2BC18, MAN2C1, ADGB, CORO1C, PPM1B, AK5, FBP2, PRKAA2, ALDOC,
DDX5, LRWD1, APOA4, FCGRT, ZNF319, MVB12A, SNTA1, PTN, NPR3, TAB3, MRTFB, TOMM22, COL15A1, ZNF208, ETF1, TUBG1, MBD3, PEMT, TMEM33, TRA2A, MTDH, RBM8A, PRDX5, SYTL2, VMA12,
MYLK2, LAMB2, CCT4, GARS1, SLC27A1, BLOC1S2, CDK16, PAPSS2, PPP2R5C, VIP, OSTC, PPP2R1A, LIPC, NFIB, AGBL3, VAPB, NAA10, RHOG, TBCC, PFKFB4, TXK, ELMO3, RAB29, H1-6, PRPF40A,
BTAF1, LGALS3, RBM17, TRMT5, FMR1, WDR5, TACC1, RAB11FIP3, ACTL6A, MAGED2, SPATS2, HP1BP3, TJP3, TRIM21, ARHGEF10L, PBRM1, TMEM192, HAPLN1, TATDN2, PTDSS2, ZNF449, WDR43, CEP162, COMMD6, PIAS1,
PSMB4, UBE2N, GLYR1, THBS1, TEX15, SMARCC1, MXRA8, UGT8, XAB2, PSME3, DHX57, LXN, CDC42BPA, MIOS, CTNNA2, PPP2R5E, PREP, MOV10, CPS1, COMT, VPS52, FUOM, PPIG, ACSL3, GAMT,
ATAD1, H2AC6, COL2A1, ZNF233, MSX2, COX4I1, PDXDC1, FIBP, RASA4, KCNAB1, CAV3, MAP7, PODXL, PAFAH1B1, COPE, ANO9, PLIN1, POLA2, TBCK, FAM114A2, CHSY3, NCR3, DENND2B, GFRAL, ELOA,
VAMP8, NARS1, ZSCAN2, PIN4, SIN3B, UBE2D2, AHNAK, DNAJB4, KMT5C, SHANK1, COG7, EIF2B3, XPO4, LSM2, BSPRY, PHIP, CLDN9, PSMF1, NHP2, ALCAM, IL27RA, CMTM6, NSMCE1, DVL1, ATP2C2,
MACF1, PRKACB, HOXA1, ETHE1, ZNF408, EHBP1L1, YWHAE, COG2, GMPR, CEMIP2, PNPLA6, ZNF69, BST1, CD151, BOLA2B, BFSP2, TCP1, IMP4, WDR1, SEPTIN14, MIEN1, GRSF1, LCT, SLC35D1, ARL17B,
ZNF675, LAMC1, OGDH, SCGB1D2, KIDINS220, SLC13A2, BDH1, ATOX1, CCDC91, ATP1A4, NUCB2, GCFC2, ARHGAP4, HEG1, RPL27A, WDR12, RP1-241P17, MEP1A, GOLGA2, DNAJC25, TGM5, NIM1K, CDC37L1, AVL9, SUSD2,
CAPN7, ZMAT2, SPRYD7, TMOD3, KHDC1, ZNF781, COMMD1, GLE1, AURKA, TNS1, ATAD3C, ABHD11, H3C6, EPHX2, PBXIP1, CDK13, ARHGEF1, RNASEH2B, KIFC2, BUD13, PARVB, SUMO1, AKAP8L, ARL3, HCFC2,
PSEN1, COXFA4L3, TAOK3, RNF214, GID8, IL1RAPL2, NXF1, CNGB1, HDAC3, AKT2, ALOX5, XIRP1, SYNJ1, SUOX, SLC1A1, LATS1, AHCTF1, LPCAT1, TMPRSS13, SLFN11, GRK3, DSP, CFAP184, ARID1A, ZCCHC8,
SND1, CTNNB1, NEO1, DPY30, HS2ST1, NUBP1, DDX3Y, PPP1R10, CHCHD6, DHX9, ADCY6, HDHD3, MTMR12, IFT27, CEP290, RNF103, CPSF6, OGN, BAIAP2, PIKFYVE, PAIP1, MFN2, TRIP10, SNX13, TRAPPC8,
NUCB1, CKMT1B, RPL8, CPNE1, EIF3J, ZNF212, RSL1D1, RNF2, STOML2, RPL3, BTF3L4, PKD2, POGLUT2, MAP2K4, XRCC6, ARHGAP35, CIITA, DCAF4L1, PARVA, RPL35A, PPP1R2, NOP9, AGFG1, IFNG, GFUS,
TAGLN, PPP1R3G, STING1, LRP1, SAP30BP, C3, FNDC1, TTC38, CYB561D2, PSME1, PON2, ATP1B1, AFP, AGPAT5, VCAN, RPL27, ZNF451, NDUFB10, ATP2A2, INTS12, CACYBP, TLE5, WTAP, LAMTOR1, RCC1L,
SMN2, HK2, ZNF597, DBX2, ANKS1B, HOXA9, ZC3H14, RFC4, COX20, UBQLN4, STAU1, TCEAL1, WRNIP1, STAB2, SPATA31A5, ARFIP1, CLMN, NFIA, ADARB2, NUCLEOLIN, TBL1X, PIK3R3, GGTLC3, DNAH9, MALT1,
KIF2B, DNMBP, PIK3CA, COPB1, PTPRK, SNX17, RBM14, TOP1MT, HOXD8, PTK7, ZNF287, PRUNE1, STX1A, RBM6, ARHGAP17, CALML3, ZAP70, ZNF138, EMC7, KDM5C, RPLP2, ACP5, PARS2, ISY1, MRPS9,
WRAP73, SLC39A6, SCAF1, DSC2, BCL7A, MED8, HK3, RDH14, PMPCB, BCKDK, HLA-DPA1, OXSM, PACSIN1, ZNF540, METTL18, UGGT2, HSPA9, STAT5B, PCYOX1, ADSS1, THOP1, KRT6B, VGLL4, MBOAT1, MCMBP,
CCDC8, BLTP2, FARSA, SULT1E1, ACTR3, WDR81, FAM184A, PDE4A, NUDCD3, DEFA5, TUBAL3, RIGI, NOS3, PPP2R2B, KRT78, TEX10, RAB32, RFFL, PDZD8, ZNF484, PRR11, CCDC90B, KDM8, BCAP31, SERINC3,
RAMP2, MED18, OSBPL11, PLXNA3, NAPRT, KIF7, CGN, GALK2, MAP2K2, KRT25, MCRIP1, PFN1, RPSA, CYSTM1, IAH1, PRKAR1A, EFNB1, HEXB, GLMN, SLC30A1, CNPY4, ARPC5L, MEN1, GLOD4, CFAP157,
SLC16A3, POTEB, GAK, GCSH, PTPRB, SLC35E1, ZRANB2, SORBS2, LSR, RAB20, TMED9, SRM, CKAP4, COMMD3, CLU, SYT1, HMGN2, U2SURP, MAP3K11, TIMM22, SPMIP4, TXN, ECE1, SYTL4, BZW2,
TUBG2, PRPF8, RANGAP1, RAB6C, BRPF3, HNRNPUL2, MYL9, RBPJ, PDYN, RNMT, PREB, ZNF44, ACADS, CYP2C9, BDH2, DAD1, MRPL9, GFPT1, SMNDC1, ARID1B, CAPZA2, GTF2H4, CHST13, GRHPR, BCCIP,
EIF4A1, ELAPOR1, SON, HIKESHI, VPS35, GABARAPL3, SLC4A5, TP53I3, SF3A1, COQ9, GBX2, ZNF503, NBEA, TCEA2, MYO1E, SCAI, GUCA1C, ZMYM2, EXOC7, KNL1, USP46, GOLGA8O, TERF2, TM9SF1, MYOF,
RPTOR, SBDS, CDC34, AASDHPPT, EI24, YBX1, NID1, FASTKD4, GOLGA8N, ZNF415, EPHA8, KRT5, PRKCA, STRIP1, UBA7, EPB42, FBXO34, ORMDL3, EWSR1, SNRPD1, PARN, PPP5C, MARCHF5, LAD1, SUPV3L1,
PURB, FIS1, NCOR2, PBX4, IRS4, RBM26, TBCD, MECR, CAPZA1, KLF8, RPS3, CELSR1, KIF20B, MRPL32, RNASEL, IDH3A, ACSL1, BLTP1, SUGT1, MIER2, NUDT5, ABCG4, NRGN, PKN1, STK10,
HECTD1, GCLC, UFL1, TRPC5, FAF2, PRKD1, PPIAL4C, QSOX2, HSF4, ADPRS, TMEM245, CARD19, IFITM2, SART1, AKT3, RPL39, RPL7A, RFX7, FGF2, SMC1B, NDUFS2, MX1, MYO3B, TMT1B, NACA,
FBLN1, POTEM, SCG5, KLC2, STX6, SKP2, ACLY, SURF1, RBM12B, RGPD8, CHD6, HOXC5, ELOVL5, LRRFIP1, KLK14, RPS12, BCL7B, UPRT, GPR180, SPATA31A6, DLG3, ACACB, CPD, NUP188, IRF3,
TOP2B, PDLIM5, UTP6, RUFY1, GAPDH, CRNN, ZNF506, CCDC154, TMC4, SRSF4, ALG5, CLIP1, FABP1, RAP1B, H2AC17, BOLA2, TARS3, DNAJA4, ETV6, SLPI, OR13C4, FUCA2, CEP164, FABP4, ADRA1D,
CKAP5, AP4S1, UCHL3, EVA1B, SLC25A36, SELENOO, TCHH, PLCH1, MCUR1, LRRFIP2, H2AC12, CLIC3, TMEM70, GPATCH8, WASHC4, ATP6V0A4, SLC25A40, MT1X, F11R, MORF4L1, ANKRD20A2P, UBE2E3, SLC2A2, PRKAA1, TRIM73,
GRPEL1, EXOSC8, USP13, CTSK, NDUFS6, SIM1, TBK1, INKA2, TBC1D9, PTPA, EVL, ACBD3, CPB1, MYLK4, ATP5F1C, GABPB1, CALM2, MEAK7, DBN1, CSNK2A1, FLYWCH2, GNAL, VPS33A, NUB1, HTRA3,
UBR5, TLE6, PAXX, ARFGAP3, APOBR, ENTPD1, MARCKS, MYL6B, PSMB2, STRN4, ZNF141, ITGAL, ADAMTSL4, NADSYN1, DNAJC11, STMN4, SMAD2, TFF3, VPS45, A2ML1, WDR44, HOXC9, SRC, TTC5, ZNF90,
GSTP1, RAB3A, CDK2, RAB24, HCFC1, TLE4, NDUFA9, GCLM, LCP1, LIN7A, NT5C2, CXADR, IARS2, CLCN5, DNAJC13, LIN7C, COMMD2, ABR, FMOD, MRPL17, MYO10, B4GALNT3, UCKL1, MMRN1, TNIP3,
SULT2A1, ZNF471, GNAI3, HMGCS2, USP4, GDPGP1, TSPAN8, DAPK3, DCN, PPP2R5D, EIPR1, PLD6, PPP1CB, RAC3, IVL, UBXN1, ACTN2, ATP2A1, CNOT3, PAAF1, FOXN3, MAD2L1, TCEAL8, ZFYVE21, SRSF11,
FAM20B, DNAJB12, NLGN4Y, RPL26L1, HEATR1, SCFD2, PCSK1, HPF1, GTF2E1, ADGRE5, CAP1, MARK3, CHEK2, MAK, TTR, CYCS, GFER, NCOA5, CYP4B1, EP400, SPC24, DCAKD, GET4, SNAP29, LRP1B,
POFUT1, ASS1, CLPP, MRPS17, ACSL4, EFEMP2, DCUN1D1, SLC5A1, SEPTIN5, HOXD11, ODF2, TMEM214, SARS1, AGXT2, NUP160, KRT8, RPL30, DDX56, KIF16B, ZCCHC3, ATP2B4, LURAP1L, TEX264, NTS, ILF2,
SELENOF, SAMHD1, WASHC3, SHMT1, CSK, SMARCA5, ACADVL, BST2, ATP6V1C2, GALNT2, ADAM9, FGG, ESPN, NLGN4X, SCRN2, SPTB, QTRT2, RPL32, RNF123, GLTP, TOLLIP, TSTD1, ATRNL1, ITPK1, ABI2,
ARHGEF5, TMEM14C, MYBBP1A, CLRN3, RIMOC1, CLTB, UBA2, GNAO1, USP25, RTKN, GPRC5B, PLEKHF2, KRT16, NR2F2, RPS8, LACTB2, RPL35, MAX, ZNF709P, RPL13A, RAB5C, ING3, EIF2B1, TMEM161A, CNPY3,
PRKACG, PAFAH2, CKMT1A, FAM228B, ZFPL1, ELP1, FSTL4, IKBKB, NR1D2, CACNG6, SQSTM1, IMMT, KRT39, RRAGA, SOX12, GSTK1, TLN2, HNRNPDL, SNAPIN, ANGPT4, GOLGA8G, EPN3, BABAM2, DTX3L, POLR2J3,
ITPR1, PRL, ARMCX3, ACOX1, CCDC146, CHCHD4, NDUFC1, SELENOH, TMEM41A, LRRC41, ACTR10, NEGR1, SEC31A, PPT1, AKAP12, NCOA6, MTAP, CLDN6, MAN1B1, MRPL4, CEP295, ABI3BP, DIAPH2, GLRX5, SEC61B,
SPTA1, TAMM41, SLC25A15, TENM1, ARFGAP2, DMPK, KPNA6, YIPF6, MCM6, HSPA1B, GCDH, GIMAP4, RNF185, PPIL4, MT-CO3, MRPL53, AIF1L, FKBP11, RPS11, RAB4A, PLXNB2, SMIM15, MAP6, ZNF354C, PRRC2C,
CBR3, POLR1C, MAPK12, GSTZ1, FGL2, CSTF3, NGLY1, SLC6A20, H2BC13, CDK18, IGFBP7, POLDIP3, PTRHD1, CDH7, NSUN7, BAG2, ZFP14, BCAP29, TMEM201, PTGES3L-AARSD1, RAB11A, RNASE1, TSR2, SLC7A5, FKBP10,
SMAP1, GNPDA1, P3H2, KRT28, POLE3, LCP2, COMMD10, COG3, PXDN, GUCY1A2, JAGN1, MIDEAS, SPCS1, TMTC3, SMN1, POP7, KIAA1143, ARMCX2, TICAM2, PIK3R4, CEND1, SYMPK, AADAT, RMDN1, CIP2A,
NAAA, RACK1, RSRC2, SEC24C, TASOR2, EXOSC2, TMEM115, PTEN, ALDH3A2, NOVA2, STARD9, TMCC1, RAB41, TAOK2, BOD1L1, ENPP4, ZNF43, ACTC1, OPTN, NUDT16, OSGEP, PRCP, ARL6IP5, CXorf65, COPS7A

Gene list: Gut
